Gene set: PMC4367606 F2
Species: Homo sapiens
Database: Enrichr library PFOCR Pathways 2023
Study: PMC4367606
Set type: genes read from a pathway figure of a published paper
Resource: https://pfocr.wikipathways.org/

Genes (11):
MICA, CD226, MILL2, ULBP1, ICAM1, MICB, MBP, KLHL27, NECTIN2, APOA1, APC
